Cricetulus griseus: curated Gene Ontology annotations (part 1 of 5)
Source: UniProt-GOA
Evidence codes: EXP inferred from experiment; IDA direct assay; IGI genetic interaction; IMP mutant phenotype; IPI physical interaction; ISS sequence or structural similarity; NAS non-traceable author statement; TAS traceable author statement

2-(3-amino-3-carboxypropyl)histidine synthase complex (cellular component, GO:0120513)
- DPH1 (2-(3-amino-3-carboxypropyl)histidine synthase subunit 1): part of, ISS
- DPH2 (2-(3-amino-3-carboxypropyl)histidine synthase subunit 2): part of, ISS

CAK-ERCC2 complex (cellular component, GO:0070516)
- ERCC2 (General transcription and DNA repair factor IIH helicase subunit XPD): part of, ISS

COPI-coated vesicle (cellular component, GO:0030137)
- TMED2 (Transmembrane emp24 domain-containing protein 2): located in, IDA PMID:7644530

COPII vesicle coat (cellular component, GO:0030127)
- SAR1B (Small COPII coat GTPase SAR1B): is active in, ISS

DNA replication factor A complex (cellular component, GO:0005662)
- XPA (DNA repair protein complementing XP-A cells homolog): colocalizes with, ISS

DNA-dependent protein kinase-DNA ligase 4 complex (cellular component, GO:0005958)
- LIG4 (DNA ligase 4): part of, ISS
- XRCC4 (DNA repair protein XRCC4): part of, ISS

ER to Golgi transport vesicle membrane (cellular component, GO:0012507)
- SCAP (Sterol regulatory element-binding protein cleavage-activating protein): located in, IDA PMID:27068746

ERCC4-ERCC1 complex (cellular component, GO:0070522)
- ERCC4 (DNA repair endonuclease XPF): part of, ISS

GAIT complex (cellular component, GO:0097452)
- EPRS1 (Bifunctional glutamate/proline--tRNA ligase): part of, ISS
- GAPDH (Glyceraldehyde-3-phosphate dehydrogenase): part of, ISS

GPI-anchor transamidase complex (cellular component, GO:0042765)
- PIGU (GPI-anchor transamidase component PIGU): part of, IDA PMID:12802054; part of, ISS

Golgi apparatus (cellular component, GO:0005794)
- FUT9 (4-galactosyl-N-acetylglucosaminide 3-alpha-L-fucosyltransferase 9): located in, ISS
- PRNP (Major prion protein): located in, ISS
- CERT1 (Ceramide transfer protein): located in, IDA PMID:14685229
- EXT1 (Exostosin-1): is active in, ISS
- TMED2: located in, ISS
- GBF1 (Golgi-specific brefeldin A-resistance guanine nucleotide exchange factor 1): located in, ISS
- LDLR (Low-density lipoprotein receptor): located in, ISS
- A7RDN7 (Glycoprotein endo-alpha-1,2-mannosidase): part of, IDA PMID:17593322
- TLR2 (Toll-like receptor 2): located in, ISS
- AIMP1 (Aminoacyl tRNA synthase complex-interacting multifunctional protein 1): located in, ISS

Golgi cisterna membrane (cellular component, GO:0032580)
- GPHR (Golgi pH regulator): located in, IDA PMID:18794847

Golgi lumen (cellular component, GO:0005796)
- NOTCH1 (Neurogenic locus notch homolog protein 1): located in, TAS

Golgi membrane (cellular component, GO:0000139)
- beta4GalT-1 (N-acetyllactosamine synthase): located in, TAS
- SREBF2 (Sterol regulatory element-binding protein 2): located in, ISS
- FUT9: located in, ISS
- MBTPS1 (Membrane-bound transcription factor site-1 protease): located in, ISS
- EXT1: located in, ISS
- Pgap2 (Acyltransferase PGAP2): located in, ISS
- ST8SIA4 (CMP-N-acetylneuraminate-poly-alpha-2,8-sialyltransferase): located in, ISS
- B3GAT3 (Galactosylgalactosylxylosylprotein 3-beta-glucuronosyltransferase 3): located in, ISS
- HS2ST1 (Heparan sulfate 2-O-sulfotransferase 1): located in, ISS
- MBTPS2 (Membrane-bound transcription factor site-2 protease): located in, ISS
- MGAT5 (Alpha-1,6-mannosylglycoprotein 6-beta-N-acetylglucosaminyltransferase A): located in, IDA PMID:8910328
- SLC35A1 (CMP-sialic acid transporter): located in, IDA PMID:9310377
- B4GALT4 (Beta-1,4-galactosyltransferase 4): located in, ISS
- GPHR: located in, ISS
- GLG1 (Golgi apparatus protein 1): located in, ISS
- SREBF1 (Sterol regulatory element-binding protein 1): located in, ISS
- SCAP: located in, EXP PMID:10896675; located in, ISS; located in, TAS
- PGAP3 (GPI-specific phospholipase A2-like PGAP3): located in, EXP PMID:17314402
- NOTCH1: located in, TAS

Golgi trans cisterna (cellular component, GO:0000138)
- GOSR1 (Golgi SNAP receptor complex member 1): located in, IDA PMID:8636227

MLL1 complex (cellular component, GO:0071339)
- TAF7 (Transcription initiation factor TFIID subunit 7): part of, ISS

MMXD complex (cellular component, GO:0071817)
- ERCC2: part of, ISS

PCNA-p21 complex (cellular component, GO:0070557)
- PCNA (DNA sliding clamp PCNA): part of, ISS

PML body (cellular component, GO:0016605)
- SUMO2 (Small ubiquitin-related modifier 2): located in, ISS

Prp19 complex (cellular component, GO:0000974)
- HSPA8 (Heat shock cognate 71 kDa protein): part of, ISS
- POLR2A (DNA-directed RNA polymerase II subunit RPB1): colocalizes with, ISS

RISC complex (cellular component, GO:0016442)
- DICER1 (Endoribonuclease Dicer): part of, ISS

RISC-loading complex (cellular component, GO:0070578)
- DICER1: part of, ISS

RNA polymerase II, core complex (cellular component, GO:0005665)
- POLR2A: part of, ISS
- POLR2F (DNA-directed RNA polymerases I, II, and III subunit RPABC2): part of, ISS

Rad51B-Rad51C-Rad51D-XRCC2 complex (cellular component, GO:0033063)
- RAD51C (DNA repair protein RAD51 homolog 3): part of, ISS

Rad51C-XRCC3 complex (cellular component, GO:0033065)
- RAD51C: part of, ISS

SREBP-SCAP complex (cellular component, GO:0032936)
- SREBF2: part of, IDA PMID:15899885
- SCAP: part of, IDA PMID:27068746; part of, IDA PMID:15899885

SREBP-SCAP-Insig complex (cellular component, GO:0032937)
- SCAP: part of, IDA PMID:12202038

U2-type precatalytic spliceosome (cellular component, GO:0071005)
- SMU1 (WD40 repeat-containing protein SMU1): part of, ISS

WASH complex (cellular component, GO:0071203)
- Washc2 (WASH complex subunit 2): part of, ISS

acrosomal vesicle (cellular component, GO:0001669)
- PRKACA (cAMP-dependent protein kinase catalytic subunit alpha): located in, ISS
- TEX101 (Testis-expressed protein 101): located in, ISS

actin cytoskeleton (cellular component, GO:0015629)
- ACTB (Actin, cytoplasmic 1): located in, ISS
- BAIAP2 (BAR/IMD domain-containing adapter protein 2): colocalizes with, ISS

adherens junction (cellular component, GO:0005912)
- CDH2 (Cadherin-2): located in, ISS
- NOTCH1: located in, ISS

aminoacyl-tRNA synthetase multienzyme complex (cellular component, GO:0017101)
- AIMP2 (Aminoacyl tRNA synthase complex-interacting multifunctional protein 2): part of, ISS
- EPRS1: part of, ISS
- KARS1 (Lysine--tRNA ligase): part of, ISS
- RARS1 (Arginine--tRNA ligase, cytoplasmic): part of, ISS
- EEF1E1 (Eukaryotic translation elongation factor 1 epsilon-1): part of, ISS
- AIMP1: part of, ISS

anchoring junction (cellular component, GO:0070161)
- CDH2: located in, ISS

apical part of cell (cellular component, GO:0045177)
- Dpep1 (Dipeptidase): located in, ISS

apical plasma membrane (cellular component, GO:0016324)
- SLC20A2 (Sodium-dependent phosphate transporter 2): located in, ISS
- ABCB4 (Phosphatidylcholine translocator ABCB4): located in, ISS
- AKR1A1 (Aldo-keto reductase family 1 member A1): located in, ISS; part of, ISS
- Bst2 (Bone marrow stromal antigen 2): located in, ISS
- CD44 (CD44 antigen): located in, ISS
- NOTCH1: located in, ISS
- ABCB1 (ATP-dependent translocase ABCB1): located in, ISS

axon (cellular component, GO:0030424)
- CDH2: located in, ISS
- VIM (Vimentin): located in, ISS

basal plasma membrane (cellular component, GO:0009925)
- Tacstd2 (Tumor-associated calcium signal transducer 2): located in, ISS

basement membrane (cellular component, GO:0005604)
- EFEMP2 (EGF-containing fibulin-like extracellular matrix protein 2): located in, ISS

basolateral plasma membrane (cellular component, GO:0016323)
- BSG (Basigin): located in, ISS
- SLC9A1 (Sodium/hydrogen exchanger 1): located in, ISS

brush border membrane (cellular component, GO:0031526)
- SLC20A2: located in, ISS

catalytic complex (cellular component, GO:1902494)
- EXT1: is active in, ISS

cell body (cellular component, GO:0044297)
- Actc1 (Actin, cytoplasmic 1): located in, ISS (part of mesenchymal stem cell)

cell junction (cellular component, GO:0030054)
- CDH2: located in, ISS

cell projection (cellular component, GO:0042995)
- CD44: located in, ISS

cell surface (cellular component, GO:0009986)
- Bst2: located in, ISS
- CDH2: located in, ISS
- LDLR: located in, ISS
- CALR (Calreticulin): located in, ISS
- LAYN (Layilin): located in, IDA PMID:9786953

centrosome (cellular component, GO:0005813)
- GNAI3 (Guanine nucleotide-binding protein G(i) subunit alpha-3): located in, ISS
- CCNB1 (G2/mitotic-specific cyclin-B1): located in, ISS
- TP53 (Cellular tumor antigen p53): located in, ISS

chaperonin-containing T-complex (cellular component, GO:0005832)
- TCP1 (T-complex protein 1 subunit alpha): part of, ISS

chromatin (cellular component, GO:0000785)
- PCNA: located in, ISS
- Pou5f1 (POU domain protein): located in, ISS
- PARP1 (Poly [ADP-ribose] polymerase 1): located in, ISS
- Q6E6J8 (Chromo domain-containing protein): located in, ISS
- CTPS1 (CTP synthase 1): is active in, ISS

chromosome (cellular component, GO:0005694)
- RAD51 (DNA repair protein RAD51 homolog 1): located in, ISS
- XRCC4: located in, ISS
- XRCC1 (DNA repair protein XRCC1): located in, ISS
- POLR2A: located in, ISS
- ERCC4: located in, ISS
- PARP1: located in, ISS
- HMGB1 (High mobility group protein B1): located in, ISS
- CYREN (Cell cycle regulator of non-homologous end joining): located in, ISS
- CTPS1: located in, ISS

chromosome, telomeric region (cellular component, GO:0000781)
- ERCC1 (DNA excision repair protein ERCC-1): located in, ISS
- ERCC4: located in, ISS

cis-Golgi network (cellular component, GO:0005801)
- B3GAT3: located in, ISS

condensed chromosome (cellular component, GO:0000793)
- RAD51: located in, ISS
- HMGB1: located in, ISS

condensed chromosome, centromeric region (cellular component, GO:0000779)
- Q6E6J8: located in, ISS

condensed nuclear chromosome (cellular component, GO:0000794)
- RAD51: located in, ISS

cortical granule (cellular component, GO:0060473)
- CALR: located in, IDA PMID:11599052

cyclin-dependent protein kinase holoenzyme complex (cellular component, GO:0000307)
- A5A422 (Cyclin D1): part of, ISS

cytolytic granule (cellular component, GO:0044194)
- CALR: located in, ISS

cytolytic granule membrane (cellular component, GO:0101004)
- LAMP1 (Lysosome-associated membrane glycoprotein 1): located in, ISS

cytoplasm (cellular component, GO:0005737)
- EGR2 (E3 SUMO-protein ligase EGR2): located in, ISS
- HSPH1 (Heat shock protein 105 kDa): located in, ISS
- RAD51: located in, ISS
- HSPA8: located in, ISS
- Tfe3 (BHLH domain-containing protein): located in, ISS
- CIRBP (Cold-inducible RNA-binding protein): located in, ISS
- RPS17 (Small ribosomal subunit protein eS17): located in, ISS
- ERCC2: located in, ISS
- RPS14 (Small ribosomal subunit protein uS11): located in, ISS
- RAD51C: located in, ISS
- RPL13 (Large ribosomal subunit protein eL13): located in, ISS
- ABCB4: located in, ISS
- Actc1: located in, ISS (part of mesenchymal stem cell)
- KARS1: located in, ISS
- HSPA5 (Endoplasmic reticulum chaperone BiP): located in, ISS
- PRKACA: located in, ISS
- Eif2s1 (Eukaryotic translation initiation factor 2 subunit 1): located in, ISS
- FXR1 (RNA-binding protein FXR1): located in, ISS
- RPS13 (Small ribosomal subunit protein uS15): located in, ISS
- SRRT (Serrate RNA effector molecule homolog): located in, ISS
- BCL2 (Apoptosis regulator Bcl-2): located in, ISS
- MBTPS2: located in, ISS
- GPI (Glucose-6-phosphate isomerase): located in, ISS
- GNAI3: located in, ISS
- CCNB1: located in, ISS
- SMU1: located in, ISS
- GAPDH: located in, ISS
- UGP2 (UTP--glucose-1-phosphate uridylyltransferase): located in, ISS
- MT2 (Metallothionein-2): located in, ISS
- IFIT2 (Interferon-induced protein with tetratricopeptide repeats 2): located in, ISS
- PRKACB (cAMP-dependent protein kinase catalytic subunit beta): located in, ISS
- TSN (Translin): located in, ISS
- XRCC4: located in, ISS; is active in, ISS
- EEF2 (Elongation factor 2): located in, ISS
- FTH1 (Ferritin heavy chain): located in, ISS
- POLR2A: located in, ISS
- Q925T3 (Protein S100): located in, ISS
- LGALS1 (Galectin-1): located in, EXP PMID:7890630
- GBF1: located in, ISS
- HDAC5 (Histone deacetylase 5): located in, ISS
- EEF1E1: located in, ISS
- HMGCS1 (Hydroxymethylglutaryl-CoA synthase, cytoplasmic): located in, EXP PMID:2869035
- DICER1: located in, ISS
- Rpsa (Small ribosomal subunit protein uS2): located in, ISS
- TP53: located in, ISS
- PLA2G6 (85/88 kDa calcium-independent phospholipase A2): located in, ISS
- HSPD1 (60 kDa heat shock protein, mitochondrial): located in, ISS
- MAP2K1 (Dual specificity mitogen-activated protein kinase kinase 1): located in, ISS
- ODC1 (Ornithine decarboxylase): located in, ISS
- PRDX1 (Peroxiredoxin-1): located in, ISS
- PARP1: located in, ISS
- DPH1: located in, ISS
- LOC100774651 (Cysteine-rich protein 1): located in, ISS
- EEF1A1 (Elongation factor 1-alpha 1): located in, ISS; located in, IDA PMID:12426392
- PPIA (Peptidyl-prolyl cis-trans isomerase A): located in, ISS
- HMGB1: located in, ISS
- TALDO1 (Transaldolase): located in, ISS
- TOP2A (DNA topoisomerase 2-alpha): located in, ISS
- MT1 (Metallothionein-1): located in, ISS
- HSP90AA1 (Heat shock protein HSP 90-alpha): located in, ISS
- CYREN: located in, EXP PMID:17043244; located in, ISS
- PPARG (Peroxisome proliferator-activated receptor gamma): located in, ISS
- Clec3b (C-type lectin domain-containing protein): located in, ISS
- DPH3 (Diphthamide biosynthesis protein 3): located in, ISS
- SLC9A1: located in, ISS
- SARS1 (Serine--tRNA ligase, cytoplasmic): located in, ISS
- HSPA9 (Stress-70 protein, mitochondrial): located in, ISS
- SREBF1: located in, ISS
- HPRT1 (Hypoxanthine-guanine phosphoribosyltransferase): located in, ISS
- RPS2 (Small ribosomal subunit protein uS5): located in, ISS
- PRDX2 (Peroxiredoxin-2): located in, ISS
- PEX19 (Peroxisomal biogenesis factor 19): located in, ISS
- VIM: located in, ISS
- IMPDH2 (Inosine-5'-monophosphate dehydrogenase 2): located in, ISS
- STIP1 (Stress-induced-phosphoprotein 1): located in, ISS
- Pisd (Phosphatidylserine decarboxylase proenzyme, mitochondrial): located in, ISS
- ABCB1: located in, ISS

cytoplasmic microtubule (cellular component, GO:0005881)
- KIF2C (Kinesin-like protein KIF2C): colocalizes with, IDA PMID:19543227

cytoplasmic ribonucleoprotein granule (cellular component, GO:0036464)
- FXR1: is active in, ISS

cytoplasmic side of plasma membrane (cellular component, GO:0009898)
- GNAI3: located in, ISS

cytoplasmic stress granule (cellular component, GO:0010494)
- CIRBP: located in, ISS

cytoplasmic vesicle (cellular component, GO:0031410)
- HTR2A (5-hydroxytryptamine receptor 2A): located in, ISS
- PGAP3: located in, ISS
- TEX101: located in, ISS

cytoplasmic vesicle membrane (cellular component, GO:0030659)
- TMED2: located in, ISS

cytoskeleton (cellular component, GO:0005856)
- ACTB: located in, ISS

cytosol (cellular component, GO:0005829)
- Eif4ebp1 (Eukaryotic translation initiation factor 4E-binding protein 1): located in, ISS
- PEX5 (Peroxisomal targeting signal 1 receptor): located in, TAS; is active in, IDA PMID:17040904; located in, ISS
- PDE1B1 (Dual specificity calcium/calmodulin-dependent 3',5'-cyclic nucleotide phosphodiesterase 1B): part of, ISS
- CERT1: located in, IDA PMID:14685229
- EPRS1: is active in, ISS
- PGK1 (Phosphoglycerate kinase 1): located in, ISS
- RPL13: located in, ISS
- KARS1: located in, ISS
- HSPA5: located in, ISS
- AKR1A1: part of, ISS
- GAPDH: located in, ISS
- PEX7 (Peroxisomal targeting signal 2 receptor): is active in, IDA PMID:11756410; is active in, IDA PMID:10767286; is active in, IDA PMID:17040904
- RARS1: located in, ISS
- GLUL (Glutamine synthetase): located in, ISS
- PARP1: is active in, ISS
- PPIA: located in, ISS
- GNE (Bifunctional UDP-N-acetylglucosamine 2-epimerase/N-acetylmannosamine kinase): is active in, ISS
- SARS1: located in, ISS
- BAIAP2: located in, ISS
- IMPDH2: located in, ISS
- ADK (Adenosine kinase): is active in, ISS

dendrite (cellular component, GO:0030425)
- Cript (Cysteine-rich PDZ-binding protein): located in, ISS

dendritic shaft (cellular component, GO:0043198)
- Cript: located in, ISS

dendritic spine (cellular component, GO:0043197)
- Cript: located in, ISS

dense body (cellular component, GO:0097433)
- ACTB: located in, ISS

desmosome (cellular component, GO:0030057)
- CDH2: located in, ISS

dynein axonemal particle (cellular component, GO:0120293)
- STIP1: located in, ISS

early endosome (cellular component, GO:0005769)
- Q60443 (Kinesin-like protein KIFC1): located in, ISS
- TLR4 (Toll-like receptor 4): located in, ISS
- LDLR: located in, ISS
- Washc2: located in, ISS

early endosome membrane (cellular component, GO:0031901)
- Washc2: located in, ISS

elastic fiber (cellular component, GO:0071953)
- EFEMP2: located in, ISS

endoplasmic reticulum (cellular component, GO:0005783)
- DNAJB9 (DnaJ homolog subfamily B member 9): located in, ISS
- EXT1: located in, ISS
- DPM1 (Dolichol-phosphate mannosyltransferase subunit 1): located in, ISS
- TMED2: located in, ISS
- IFIT2: located in, ISS
- Q9Z1W7 (Serpin H1): located in, IDA PMID:23269685
- P4HB (Protein disulfide-isomerase): located in, ISS
- TP53: located in, ISS
- NPC1 (SSD domain-containing protein): located in, ISS
- CRELD2 (Protein disulfide isomerase CRELD2): located in, ISS
- POFUT1 (GDP-fucose protein O-fucosyltransferase 1): located in, ISS
- HMGCR (3-hydroxy-3-methylglutaryl-coenzyme A reductase): located in, ISS
- SCAP: located in, IDA PMID:12202038
- AIMP1: located in, ISS

endoplasmic reticulum exit site (cellular component, GO:0070971)
- MPPE1 (Metallophosphoesterase 1): located in, IDA PMID:19837036
- SAR1B: is active in, ISS

endoplasmic reticulum lumen (cellular component, GO:0005788)
- DNAJB9: located in, ISS
- HSPA5: located in, IDA PMID:12665508; located in, ISS
- CALR: located in, ISS
- P4HB: located in, ISS

endoplasmic reticulum membrane (cellular component, GO:0005789)
- SREBF2: located in, ISS
- Sec22b (Vesicle-trafficking protein SEC22b): located in, ISS
- MBTPS1: located in, ISS
- DPAGT1 (UDP-N-acetylglucosamine--dolichyl-phosphate N-acetylglucosaminephosphotransferase): located in, ISS; located in, IDA PMID:8940049
- EXT1: located in, ISS
- Pgap2: located in, ISS
- PTDSS1 (Phosphatidylserine synthase 1): located in, ISS
- FICD (Protein adenylyltransferase FICD): located in, ISS
- HSPA5: located in, IDA PMID:12665508
- Q8K3H8 (Calnexin): located in, ISS
- BCL2: is active in, ISS
- SOAT1 (Sterol O-acyltransferase 1): located in, ISS
- PIGU: located in, ISS
- TMED2: located in, ISS
- DPM3 (Dolichol-phosphate mannosyltransferase subunit 3): located in, IDA PMID:16280320
- BSG: located in, ISS
- PTDSS2 (Phosphatidylserine synthase 2): located in, ISS
- POFUT1: located in, TAS
- HMGCR: located in, EXP PMID:6546784; located in, TAS PMID:2991281
- SREBF1: located in, ISS
- SCAP: located in, EXP PMID:10896675; located in, TAS
- PCYT1A (Choline-phosphate cytidylyltransferase A): located in, ISS
- SAR1B: located in, EXP PMID:8138575; located in, TAS
- INSIG1 (Insulin-induced gene 1 protein): located in, ISS
- PIGV (GPI alpha-1,6-mannosyltransferase 2): located in, ISS
- SPTLC2 (Serine palmitoyltransferase 2): located in, ISS

endoplasmic reticulum-Golgi intermediate compartment (cellular component, GO:0005793)
- TMED2: located in, ISS
- GBF1: located in, ISS

endoplasmic reticulum-Golgi intermediate compartment membrane (cellular component, GO:0033116)
- Sec22b: located in, ISS
- MPPE1: located in, ISS
- TMED2: located in, ISS

endosome membrane (cellular component, GO:0010008)
- LAMP2 (Lysosome-associated membrane glycoprotein 2): located in, ISS
- LAMP1: located in, ISS

euchromatin (cellular component, GO:0000791)
- Q6E6J8: located in, ISS

extracellular matrix (cellular component, GO:0031012)
- Tgfb3 (Transforming growth factor beta): located in, ISS

extracellular region (cellular component, GO:0005576)
- MBTPS1: located in, ISS
- ST8SIA4: located in, ISS
- KARS1: located in, ISS
- IAPP (Islet amyloid polypeptide): located in, ISS
- MGAT5: located in, ISS
- GPI: located in, ISS
- DAO (D-amino-acid oxidase): located in, ISS
- APOC2 (Apolipoprotein C-II): located in, ISS
- B4GALT4: located in, ISS
- CD44: located in, ISS
- LGALS1: located in, ISS
- LY96 (Lymphocyte antigen 96): located in, ISS
- SDC1 (Syndecan-1): located in, ISS
- CETP (Cholesteryl ester transfer protein): located in, IDA PMID:24293641; located in, ISS
- PPIA: located in, ISS
- HMGB1: located in, ISS
- Clec3b: located in, ISS
- TEX101: located in, ISS
- RARRES2 (Retinoic acid receptor responder protein 2): located in, ISS
- AIMP1: located in, ISS

filopodium (cellular component, GO:0030175)
- Actc1: located in, ISS (part of mesenchymal stem cell)

filopodium membrane (cellular component, GO:0031527)
- ITGA3 (Integrin alpha-3): located in, ISS

focal adhesion (cellular component, GO:0005925)
- ACTB: located in, ISS
- LAYN: NOT located in, IDA PMID:9786953

glycosylphosphatidylinositol-N-acetylglucosaminyltransferase (GPI-GnT) complex (cellular component, GO:0000506)
- DPM2 (Dolichol phosphate-mannose biosynthesis regulatory protein): part of, ISS

granular component (cellular component, GO:0001652)
- Clec3b: located in, ISS

heterochromatin (cellular component, GO:0000792)
- Q6E6J8: located in, ISS

intercalated disc (cellular component, GO:0014704)
- CDH2: located in, ISS

intermediate filament (cellular component, GO:0005882)
- VIM: located in, ISS

intracellular membrane-bounded organelle (cellular component, GO:0043231)
- CYP7A1 (Cholesterol 7-alpha-monooxygenase): located in, ISS

intracellular membraneless organelle (cellular component, GO:0043232)
- FXR1: is active in, ISS

kinetochore (cellular component, GO:0000776)
- MAD1L1 (Mitotic spindle assembly checkpoint protein MAD1): located in, ISS
- KIF2C: located in, ISS

lamellipodium (cellular component, GO:0030027)
- Actc1: located in, ISS (part of mesenchymal stem cell)

lamellipodium membrane (cellular component, GO:0031258)
- CD44: located in, ISS

late endosome (cellular component, GO:0005770)
- LDLR: located in, ISS

late endosome membrane (cellular component, GO:0031902)
- LAMP1: located in, ISS
- NOTCH1: located in, ISS

lateral plasma membrane (cellular component, GO:0016328)
- Tacstd2: located in, ISS

lipid droplet (cellular component, GO:0005811)
- GBF1: located in, ISS
- Pisd: located in, ISS

lipopolysaccharide receptor complex (cellular component, GO:0046696)
- TLR4: part of, ISS
- LY96: part of, ISS

lysosomal membrane (cellular component, GO:0005765)
- HSPA8: located in, ISS; is active in, ISS
- LAMP2: located in, EXP PMID:8867788
- LAMP1: located in, ISS
- SAR1B: located in, ISS

lysosome (cellular component, GO:0005764)
- LAMP2: located in, ISS
- LAMP1: located in, IDA PMID:23269685
- FTH1: located in, ISS
- LDLR: located in, ISS

mannosyltransferase complex (cellular component, GO:0031501)
- DPM3: part of, IDA PMID:16280320

melanosome (cellular component, GO:0042470)
- HSPA8: located in, ISS
- Sec22b: located in, ISS
- HSPA5: located in, ISS
- P4HB: located in, ISS
- HSP90AA1: located in, ISS
- TFRC (Transferrin receptor protein 1): located in, ISS

membrane (cellular component, GO:0016020)
- SRI (Sorcin): located in, IDA PMID:7835417
- DPAGT1: located in, IDA PMID:9162053
- EPRS1: located in, ISS
- PTDSS1: located in, ISS
- PRKACA: located in, ISS
- G6PD (Glucose-6-phosphate 1-dehydrogenase): located in, ISS
- MBTPS2: located in, ISS
- PRKACB: located in, ISS
- SLC35A1: located in, ISS
- MAP2K1: located in, ISS
- PTDSS2: located in, EXP PMID:12912985; located in, ISS
- RHO (Rhodopsin): located in, ISS
- GNA11 (Guanine nucleotide-binding protein subunit alpha): located in, ISS (part of retina; part of pineal body)
- GNAQ (Guanine nucleotide-binding protein subunit alpha): located in, ISS (part of retina; part of pineal body)
- TLR2: located in, ISS
- SCAP: located in, IDA PMID:12202038
- PCYT1A: located in, ISS
- PEX19: located in, ISS

membrane raft (cellular component, GO:0045121)
- PRNP: colocalizes with, ISS
- ABCB4: located in, ISS
- TLR2: located in, ISS
- TEX101: located in, ISS

microtubule cytoskeleton (cellular component, GO:0015630)
- GAPDH: located in, ISS
- TUBA1B (Tubulin alpha-1B chain): is active in, ISS

microtubule plus-end (cellular component, GO:0035371)
- KIF2C: located in, ISS

microvillus (cellular component, GO:0005902)
- CD44: located in, ISS

midbody (cellular component, GO:0030496)
- Q60443: located in, IDA PMID:15166316
- Q60455 (Tubulin beta chain): located in, IDA PMID:15166316
- Calpha1 (Tubulin alpha chain): located in, IDA PMID:15166316
- Q8K3H8: located in, IDA PMID:15166316
- CDK2 (Cyclin-dependent kinase 2): located in, IDA PMID:15166316
- GNAI3: located in, ISS
- PLEC (Plectin): located in, IDA PMID:15166316
- NSF (Vesicle-fusing ATPase): located in, IDA PMID:15166316
- CALR: located in, IDA PMID:15166316
- PPIA: located in, IDA PMID:15166316
- KIF2C: located in, IDA PMID:15166316
- VIM: located in, IDA PMID:15166316

mitochondrial inner membrane (cellular component, GO:0005743)
- PGS1 (CDP-diacylglycerol--glycerol-3-phosphate 3-phosphatidyltransferase, mitochondrial): located in, TAS PMID:11171073
- NDUFB11 (NADH dehydrogenase [ubiquinone] 1 beta subcomplex subunit 11, mitochondrial): located in, ISS
- SLC25A32 (Solute carrier family 25 member 32): located in, IDA PMID:17279620; located in, EXP PMID:21768094; located in, IMP PMID:15140890
- NDUFA1 (NADH dehydrogenase [ubiquinone] 1 alpha subcomplex subunit 1): located in, ISS
- SDHC (Succinate dehydrogenase cytochrome b560 subunit, mitochondrial): located in, ISS
- Pisd: located in, ISS
